Gene list: membrane raft (GO:0045121)
Species: Saccharomyces cerevisiae
Database: YeastEnrichr library GO Cellular Component 2018
Set type: genes annotated to a Gene Ontology cellular component

Genes (26):
PST2, FAT3, SUR7, PUN1, CAN1, TRK1, RVS161, AST1, YGR130C, FHN1, AIM3, SLM1, VAC8, MDG1, RFS1, FMP45, EIS1, PMA1, NHA1, LPX2, GAS1, FUR4, YCP4, YNL194C, INA1,
NCE102
